Organism: Homo sapiens
Source: DisGeNET, all sources
Class: Disease or Syndrome

Score below 0.1, mostly text-mined (8):
CHGA ACE FGD1 IL4 TNF VCAM1 VIP IL33

Disease: heart inflammation
UMLS: C0744673
